Organism: Bos taurus
Source: Gene Ontology annotations
Aspect: biological process
Evidence codes: IBA biological aspect of ancestor; IEA electronic annotation; ISS sequence or structural similarity

Genes annotated directly (4):
- KLRD1 (killer cell lectin-like receptor subfamily D, member 1): involved in, ISS; IBA
- PLCG2 (phospholipase C gamma 2): involved in, IEA
- SYK (spleen associated tyrosine kinase): involved in, IEA
- TYROBP (transmembrane immune signaling adaptor TYROBP): involved in, ISS

Genes annotated directly: involved in, IBA (5):
KLRC1, LOC100848575, LOC101905403, LOC513869, NKG2C

GO term: stimulatory C-type lectin receptor signaling pathway
The series of molecular signals initiated by the binding of C-type lectin to its receptor on the surface of a target cell, and resulting in cellular activation.
Identifier: GO:0002223
Synonyms: stimulatory C-type lectin receptor signalling pathway
Parent terms: is a innate immune response activating cell surface receptor signaling pathway; is a cellular response to lectin
